Organism: Homo sapiens
Source: DisGeNET, all sources
Class: Congenital Abnormality

Score 0.3 or more (6):
- ABL1 (ABL proto-oncogene 1, non-receptor tyrosine kinase)
- FOXC2 (forkhead box C2)
- RARG (retinoic acid receptor gamma)
- SKI (SKI proto-oncogene)
- TGFB2 (transforming growth factor beta 2)
- TMCO1 (transmembrane and coiled-coil domains 1)

Score below 0.1, mostly text-mined (8):
LMNA, OCRL, PAX3, SNCA, TGFBR2, DCTN6, CHD7, CDAN1

Disease: Congenital musculoskeletal anomalies
UMLS: C0151491
